Organism: Homo sapiens
Source: DSigDB
Evidence: Therapeutic Target Database

Inhibitor (4):
CXCL8 CXCR1 CXCR2 PTGS1

Compound: (R)-Ketoprophen
